Organism: Homo sapiens
Source: miEAA, NPInter precursor

microRNAs (1):
- hsa-mir-4508

microRNA set: TFAP2B
